Organism: Homo sapiens
Source: ChEA3 tissue library, cervix
Content: genes co-expressed with the factor in samples of this tissue

Co-expressed genes (300):
HTRA3, GU182355.5, KIR3DP1, CT47A1, KCNH1, RP11-126O22.3, RTL3, KRT80, RP11-126O22.2, OR51G2, CRLF1, DPPA5, CT47B1, APCS, CCND3, NOTCH2P1, OR2AM1P, SPATA16, HMX3, RP11-432M8.11, RP11-31H15.2, AC114783.1, RP11-358N4.6, TSPAN18, RP11-126O22.6,
AK4P2, TMEM114, CRYBB1, RP11-126O22.9, ADRA2A, WDR95P, UMOD, MARK2P13, CDK5P1, SULT1C3, COL4A2, ITPRIP, TARS2P1, ADAM20P2, COL4A1, CCDC185, TAS1R2, CACNG1, FEM1AP3, FLNA, IL11, RP11-25P11.2, ADGRG1, GKN3P, CES5A,
KIR2DL4, OLFM1, CUX1, TRIM16, NGF, HTT, DNM1, PAPPA2, OR7C1, SKI, AP000593.5, CPE, CTD-2014N11.3, UNC93B8, AC087499.7, PHLDA3, KHDC1P1, ANKLE1, RP11-314N2.2, SLC7A11, CMIP, PLCB4, ALPL, COL25A1, METRNL,
TMEM59L, LACRT, PXDN, OBP2B, CARTPT, ERGIC1, RP11-49I11.2, TBXT, NPHS2, PHF19, COX6B2, MCF2L, SPDYE2B, CYFIP2, TRIM16L, MTRNR2L11, RP11-295B17.6, RP11-107C16.2, PRKCE, SEL1L3, EN1, CTC-412M14.6, NNT, HR, CTD-2105E13.6,
CH17-128G5.1, CREB3L2, NPR3, ALX4, INF2, GS1-124K5.9, OTP, RPL22P5, ITGB3, LUZP2, TCF7, RUSC2, PLEKHA2, TMEM190, GTF2IRD1, RP11-200A13.1, AACSP1, MARCHF11, OSBPL10, CTA-313A17.5, DENND2B, GSTO2, SLC8A3, CMKLR2, NKAIN3,
RNF212, RP11-553L6.3, ANK1, RPS2P1, OVCH1, ABC13-47488600E17.1, KLHL25, FOXP4, OR7E11P, AC008759.1, FGF2, PDXK, CSRP1, MTUS2, TENM1, TMED11P, URB2, MFHAS1, ADAMTS8, RP11-618M23.1, RP11-235P11.1, AC064836.3, DENND1A, PCID2, RP11-294L11.1,
GLIS3, FOXQ1, RP11-391L3.5, CSN1S1, SPATA32, RP11-472E5.3, MAP2K3, QRFP, FNDC9, UBE2CP3, LDLRAD4, PRR13P4, ZNF587P1, HORMAD2, GS1-124K5.10, TEX101, CDX2, P3H3, FOXC2, CELA2B, BMPR1AP2, NDUFB10P1, CALCA, GCLM, SMOC1,
PRAMEF17, RP11-639E23.1, CDC50CP, PI4K2A, NEGR1, ANKLE2, BICD1P1, CDHR5, SLCO1C1, COLEC11, CSTPP1, ECE1, SH3BP4, RPS20P23, CAND2, CFAP74, GALNT2, RCC2P8, KIF17, SMR3B, CSNK1E, RPL23AP45, COBL, FHL2, RP1-191J18.65,
GHSR, PLEKHH1, RP11-75N20.2, RP11-203I16.7, GPC1, CRB2, MEIS3P1, DNAH17, CNTN2, PHOX2B, RP5-930J4.5, KCNG1, WFDC1, COP1P1, LBH, F9, FSTL4, PRAG1, POLR3D, BNIPL, AC010970.2, IFNA7, RP11-712L6.8, RP11-534P19.1, MLNR,
GOLGA2P4, TGM6, RP11-274J15.2, TRPC7, DBX1, RAPSN, GNAL, KANK4, LRRC47, MED28P1, MAMSTR, JADE2, SPATA31G1, GU182360.3, CELA2A, RP13-672B3.5, SLC23A1, RPS15AP7, SNED1, FCF1P6, KRT8P29, LPCAT1, AC073072.6, ARX, DUSP4,
RAB3C, RP5-1155K23.4, MTCO2P5, TRAF2, GCNT7, PHGDH, GABRR1, RP11-311D14.1, RP1-182O16.2, B4GALT1, TPRKBP1, SLC9A5, URB1, LYPLA2P3, NATP, IFNWP15, AC079753.4, CLEC16A, FMNL1, GRM2, PARD3B, ITIH1, ITGB1BP2, KIR3DL3, RP11-19P22.7,
RP11-712C7.2, AFAP1, AGTR2, CHST8, TNN, RP11-370I10.4, HCFC2P1, VN2R1P, OR2AE1, KRABD2, RFKP2, SCARA5, RP11-294J22.5, LDHAL6DP, P4HA3, AC137675.1, BCRP9, CTD-2613O8.1, FABP9, HSPA8P17, KRTAP26-1, LCE4A, NDUFS5P6, OR51A9P, RP11-432M8.3

Transcription factor: ZNF469 (zinc finger protein 469)
